Organism: Homo sapiens
Source: Harmonizome dataset Pathway Commons Protein-Protein Interactions
Set type: interacting protein
Association: protein-protein associations from low-throughput or high-throughput protein-protein interaction data
Measurement: association by data aggregation

Genes (22):
- SLC24A3 (solute carrier family 24 member 3)
- SLC8A3 (solute carrier family 8 member A3)
- SLC24A1 (solute carrier family 24 member 1)
- GNAI2 (G protein subunit alpha i2)
- CACNB2 (calcium voltage-gated channel auxiliary subunit beta 2)
- C4A (complement C4A (Chido/Rodgers blood group))
- SLC8A1 (solute carrier family 8 member A1)
- C4B (complement C4B (Chido/Rodgers blood group))
- LRP1 (LDL receptor related protein 1)
- C2 (complement C2)
- CRP (C-reactive protein)
- GNAI1 (G protein subunit alpha i1)
- CACNB3 (calcium voltage-gated channel auxiliary subunit beta 3)
- SLC24A2 (solute carrier family 24 member 2)
- SLC24A4 (solute carrier family 24 member 4)
- MASP2 (MBL associated serine protease 2)
- MASP1 (MBL associated serine protease 1)
- SLC8A2 (solute carrier family 8 member A2)
- CACNA1D (calcium voltage-gated channel subunit alpha1 D)
- CACNA1C (calcium voltage-gated channel subunit alpha1 C)
- CACNA2D2 (calcium voltage-gated channel auxiliary subunit alpha2delta 2)
- SLC24A5 (solute carrier family 24 member 5)

Gene list: FCN2
ficolin (collagen/fibrinogen domain containing lectin) 2. The product of this gene belongs to the ficolin family of proteins. This family is characterized by the presence of a leader peptide, a short N-terminal segment, followed by a collagen-like region, and a C-terminal fibrinogen-like domain. This gene is predominantly expressed in the liver, and has been shown to have carbohydrate binding and opsonic activities. Alternatively spliced transcript variants encoding different isoforms have been identified. [provided by RefSeq, Jul 2008] (NCBI Entrez Gene Database, 2220)
Link: http://www.ncbi.nlm.nih.gov/gene/2220
